NCI-H1915
Homo sapiens, Harmonizome dataset Klijn et al., Nat. Biotechnol., 2015 Cell Line Gene Expression Profiles

Human non-small cell lung cancer cell line. (BRENDA Tissue and Enzyme Source Ontology, BTO_0004426)

Set type: cell line
Association: gene-cell line associations by differential expression of gene across cell lines
Measurement: gene expression by RNA-seq

High expression (901):
DPP9, NPTXR, TCEAL1, BMAL1, RFX1, DPP9-AS1, MBOAT2, GEM, IGDCC4, DISP2, RUFY2, MPRIP, LOC257396, SPRED2, GNPNAT1, PDE2A, SGO2, QRICH2, CSTF2T, CTBS, MAIP1, RALB, ASAH2B, SH2B3, ZSCAN30,
SNX21, NIFK, CCDC17, RANBP3, LRRC20, MYH3, SCNN1D, SF3A1, BAHD1, PTPN4, NUP35, TFAM, ZNF185, SRP68, NIFK-AS1, SMPD4, SPRN, NHERF2, KIF18A, KANK2, SAMD13, HGS, ZFP69B, CAPN11, ANXA7,
TEAD1, SPATA1, PLIN3, TUBB6, SAR1A, ROPN1L, DNHD1, ZNF425, KCNJ14, HIC1, DVL1, TSN, PRICKLE2, ZNHIT6, SRCAP, CAMK2G, BCL9L, TSSC4, EVI5L, ALKBH8, TYW5, WDFY2, C6orf52, RPAP2, MSANTD2,
ZZZ3, RPF1, RNF40, GNG5, VPS26A, TLL2, DNTTIP2, CSF1, MTG1, CCT5, DHX29, NUP98, HIVEP3, GNAT2, ZMIZ1, CLGN, C1QTNF12, IL11, ACOX2, TRPV1, SMURF2, HDGFL2, MIR4746, ZNF561, DDX20,
SF3B1, CCDC18, ELK3, LRIG2, MCFD2, C11orf58, SAMD8, CYB5D1, SSR3, GLMN, TYW3, COPB1, SNORD1C, SEC24C, PRKACB, ZNF408, MXRA7, METTL23, AGPS, EXOC7, KIF13A, SLCO4A1, KIFBP, BDNF, RPH3AL,
BDNF-AS, XAB2, USP33, PITPNC1, RAB31, TRMT1, CAPZA1, LINC02693, JMJD1C, RPTOR, PSMD6, SCARF1, TMEM88, SNX15, PSMA1, COG1, SBF2-AS1, DNAJC9-AS1, AMPD2, C1orf220, SMG6, ATF2, ZNF121, LDHAL6A, ANKAR,
ACTR3, RTCA, PLAC8L1, C2orf69, LOC100286925, FAM87B, AGAP3, STRIP2, CDC37, AGAP5, TAS1R3, CCDC157, RMDN2, PHRF1, DYNC2H1, SPTY2D1, BEND3P3, PLEKHG5, SLCO4A1-AS1, ECD, SEPTIN10, ZNF44, LOC100128105, PSMC5, BMS1P4,
ZACN, CFAP251, YES1, GPAT2, SELENOF, LIN7C, PPP1R14B, NPLOC4, NCKAP1, EXTL2, ITPRIP, POLR3A, CD59, KHDC1, SLC30A7, C22orf46P, FYRD1, ZNF485, ADPRHL1, TMEM254-AS1, DNMBP-AS1, PGS1, ADK, KIAA1549L, SNAPC2,
MIS18BP1, DUSP1, TOP3B, KNSTRN, PPM1F, SLFNL1, SLC25A16, MGAT5B, ZNF100, CEP63, DNMBP, NT5E, SH3GLB1, YJEFN3, ST7-OT4, HIBCH, SARS1, NACC1, HK1, FANCM, HNRNPH3, DNMT1, TMEM185B, MIR1181, FAR1,
N4BP2, ODF2L, SAAL1, TNS1, JOSD1, GTF2H1, FAM86C1P, POLR2L, ACTG1, FAM168B, DNAJC10, MIR762, ZNF644, STYX, GCLM, TTC12, PRMT3, IFT46, DNAH17, ST7L, AHCYL1, PELO, PKN2, ASNSD1, LRRC8C,
CENATAC, TBL1X, ATP5PB, PIP5KL1, TNFRSF25, CAMKK1, VDAC2, RAP1GAP2, MISFA, INAFM2, ACCS, AHNAK, ZFTA, LOC100507462, MED15, KIRREL3, BMERB1, PRR11, BMS1, STRIP1, ZNF668, DNAJC9, CELF1, CDC123, STXBP3,
SEC16B, SDCBP2-AS1, GRK5, MSN, RIC8A, ERGIC1, PRPF38B, UBE2Q2, PDE8A, CDC7, GAS6-AS1, LINC00115, HSPE1-MOB4, UBE2F, RNH1, ALX3, KAT6B, DUSP5, LRP2BP, MAPK1, TMEM170B, ILK, TOGARAM1, INPP1, POLM,
TRIM66, TEPSIN, ZNF283, UBXN6, MIR1254-1, IPO7, CAPRIN1, SUPV3L1, LUC7L, ZNF880, LPIN2, ZWINT, ZNF514, CCAR1, PHETA2, EIF4G2, ELP4, SKIDA1, C11orf68, ANGPTL4, ANK3, PDE4D, NUDT13, RBBP9, ZNF426,
FBXO3, DNTTIP1, HEATR6, SPHK1, XRCC6, TASOR2, SEMA4B, EVA1B, HAPSTR1, PSMA5, SOWAHC, RBM26-AS1, SNF8, THADA, MED17, PITPNB, NODAL, EFHD2, EIF4EBP2, USP40, SLC35F5, MIR4712, RAD52, LINC00467, LOC100130428,
ANAPC13, COL7A1, PFKP, PHKG2, STARD7-AS1, PSMC3, ASCC1, GLI1, NCEH1, CAMTA2, LOC653712, MAML3, MED31, CCNT2, USP36, MRPS5, RWDD3, HSPE1, ZBED5-AS1, CCDC137, TPST2, STK17A, ZNF438, LOC644656, ZNF846,
MAPK1IP1L, ZNF850, KRR1, NRGN, SLC25A22, SPAG7, SPOP, RRP8, PTPMT1, CHAF1A, MTCH2, PNPLA6, KHSRP, SOX7, CTNNBIP1, INTS2, RBKS, TMEM126B, R3HDM1, TLK2, PRMT6, ZEB1, ZNF212, FBXL12, LDHA,
UBE2E3, TMSB10, LOC100507554, MEN1, IL15, API5, RGS10, DNAL4, ZNF585B, GSTM2, GRAMD1B, CDC27, HMGA1, NEMF, ANKRD42, RPS6KA4, CCDC34, NOL12, SWAP70, ZW10, PDE4A, ANKRD11, TAF13, SASS6, CHRNA10,
CLASP1, TLE1, TFIP11, RAVER1, ANKRD54, TWSG1, MIR658, DGCR6L, FBXO30, RAB3B, TNRC6B, NDUFA11, SOCS1, ITGA2, GNAI3, UHRF1, TRMT13, AP2A2, LIF, CLMP, MICOS13, UBR4, ADSL, LOC100131564, KCTD21-AS1,
TMEM38B, KDM2A, SH3GL1, ZNF791, QSOX1, OSBPL6, SIRT7, CTR9, LOC100128130, ARHGAP29, ALOX12, CASTOR1, SAFB2, CTTNBP2NL, NABP1, TALDO1, KRI1, GPRASP2, ZNF607, NPR2, AP1S3, GET3, JUN, NAA15, FAM86C2P,
NRBF2, FERMT2, PRPSAP1, HERC4, ATP6AP1L, MRPS16, PIGK, LRRC27, TIMM44, ADAMTS7, ADORA2B, PAQR5, DR1, SRSF2, STEAP1, TMED5, UBE2O, LOC100129033, AHNAK2, MOCS2, TMEM86A, LOC100506235, BRCA2, UBE2D1, ZNF527,
NCOA4, PFN1, ZNF2, FAHD2CP, LRP5L, LOC646626, CCDC86, NDUFAF8, ZNF23, SAC3D1, KCTD21, RARB, SF3B2, ESCO1, HERC2P9, QSER1, BRIP1, CD274, CFAP58, LOC642361, THOC5, SAP30L-AS1, ZNF45, PSMD13, TM4SF19,
ARMC5, NF2, TAF10, FKRP, JMJD6, TGFBR3, TXNDC17, GNAZ, ZNF284, ZNF629, LOC284009, PLEKHG4, TUT1, GPS1, ZNF573, PTPRN, BIRC5, UBAC2-AS1, SP3, TTC9C, CSTF3, TMEM177, PES1, LOC100506325, ANAPC1,
ALYREF, LRP4-AS1, AP4B1, ZNF266, CFAP69, SPATA20, CLDN20, PCGF6, KCNN4, NPFF, RPL23AP64, CCDC57, ARCN1, FTO-IT1, MRPL38, MRPL10, CXCR5, CHCHD1, MZT2B, DDX21, KEAP1, POLE2, UBE2L3, AKAP12, BMS1P20,
GLIPR1, SGTB, ANAPC11, CHST7, PLEKHH2, TRIM23, SNPH, DCUN1D5, CCDC82, MXRA8, ARHGDIA, PLAUR, FBXL19-AS1, PLEKHB2, LRP4, ARHGAP1, CABYR, WNK4, PTRH2, DARS1, MAP3K20, ID2-AS1, EPS15L1, SEMA7A, AP3M1,
CSNK1D, GPX3, ECHS1, PSMD2, LOC440028, NAP1L4, APPBP2, WDR75, SGMS1, MSS51, PHTF1, AMBRA1, ABCD3, ZNF267, ENO3, ARMCX5-GPRASP2, UTP18, PACS1, SIRT3, LOC100288069, ATXN7L2, CARS1, NHS, CHORDC1, HSCB,
DDX50, LINC01126, SLC22A1, TM4SF19-DYNLT2B, PRSS53, ARF6, STPG1, BABAM1, RAPSN, CTSW, NGEF, PFDN1, LINC02878, NDUFB3, RAB8B, ERRFI1, LOC100288637, CEP290, AGAP6, ZNF300, RILP, UROS, GREB1L, FEN1, HYLS1,
PIGL, SDC3, CCDC66, STEAP2, PKIB, EIF4A3, ARHGEF18, FCHO1, ZNF239, LOC100507053, RAP2B, CSDE1, ACOT8, NOAZFP, TMEM220, REEP3, MECOM, ZFP91-CNTF, COX11, CSNK1A1, JRKL, ATG14, SLC16A1-AS1, CNIH3, ADO,
SLC24A1, SMARCAL1, LAT, CCDC138, NCOR1, PPP1R10, ZNF837, PSMB6, INTU, BDH2, DBT, BACC1, WDR83, RIN1, DCLRE1B, PELP1, NDUFA12, SNORD67, IL27RA, TRAF6, C1orf52, WNK1, ZNF282, SART1, HROB,
CCDC9B, WDR37, LRRC59, GABPB1-AS1, PPP3CB, AMPD3, MGLL, GP1BA, NMNAT1, SCARF2, ITGA3, MIR1915HG, SDHAF2, CSRNP1, RNF26, MLEC, MKS1, MAFG, MIGA1, THYN1, RAB11B-AS1, GTF2F1, CKAP5, KLHL3, FBRS,
TSHZ1, SEH1L, VCL, P2RY11, NEDD4, SMC6, MEIG1, IRS2, WDR83OS, PRPF19, SNORD110, CISD1, TSG101, BAG3, PAFAH1B2, USP35, MSRB2, CLTC, SEMA6B, BUB1, TOB2, WDR74, UBE2F-SCLY, LOC283922, ZNF253,
GPX8, SYNJ2, TVP23C, AP4B1-AS1, MAP1A, SACS, CSNK1E, DNAJB6, SNORD1A, EEF2KMT, PHC2, BGLAP, GPSM2, SNX7, LRRFIP1, RPL36, NKTR, ZFP91, CUL3, PRPF8, LNPK, BCR, RBX1, RAB11B, SPACDR,
CRK, TMEM41B, C11orf16, ALKBH3, MLKL, FBXO27, EVI5, FAM227A, FNBP4, MAP3K3, SPAG8, CCDC6, ZNF566, METTL2A, BCL7C, NCOR2, FREY1, UNKL, RRM1, MEI1, ATP2B4, MIR497HG, HNRNPA3, TGFB1I1, UEVLD,
CFAP20DC, SLC16A1, GLS, ESAM, NEIL2, MRPL17, UBE4A, RBMS1, PRKAG2, TMEM184B, TIMP2, WWTR1, ILF3-DT, LTBP4, GPAT3, CDH4, MUSTN1, ZBTB38, PSMC6, LMLN, VPS11, USP14, LTO1, SDF2L1, KTN1-AS1,
ZNF585A, JARID2, EME1, FCHO2, NME2, DPH5, DYNC2I1, LOC100507460, POGLUT3, RPL13AP20, ZFC3H1, SPAG9, STX1A, PDE4B, LOC100130219, APIP, STXBP4, GPR3, BCL10, WDR47, MAP4K5, PLAU, FGF2, ARL14EP, PPP1R26-AS1,
RPS6KB1, AFMID, MIR4743, CTIF, BRMS1L, DDIAS, ASPSCR1, C10orf55, EPHA4, SNORA3A, EIF3G, ATG16L1, MPP1, RPP14, ALG8, LIMS1, ARL13B, BACE1-AS, PJVK, TAF1A, USP47, RNASEK-C17orf49, ZNF621, ATE1OSP, GFPT2,
FLJ32255, WDR77, HVCN1, CREB3L1, TTC21B, GCC2, TYMSOS, TBR1, MAPK8, TTC4, CEP164, BCAS2, CDC14A, GATD1, ARHGEF26, RNPC3, ATP1A3, FOSL2, NME1-NME2, PSMD12, LOC100130856, RABGEF1, ZCCHC24, EFCAB13, FARSB,
SCRN3

Low expression (681):
NTPCR, EPB41, NKIRAS2, MIEN1, MSL1, ZNF207, PIM3, RHOT1, AGPAT3, ZNF385C, ZNF16, VMA12, C17orf75, LIG3, GOLPH3, ZNF274, PPP6C, FAM222B, GOLGA1, ITFG1, NRXN2, SIAH1, ATP6V1A, MESP1, URM1,
USF3, STAT3, SIMC1, TRAF4, TSPAN33, EXOC6, NUFIP2, DPM2, SMIM19, BBLN, ZNF830, FGD4, LOC100507577, PEX11B, EIF2AK1, CDIPTOSP, BID, PDCL, LOC100131347, ZNF713, RBM18, GUSB, TMEM200B, STRBP, ATP6V1E1,
MMAB, SMARCE1, WIPF2, PCNP, TKTL1, ACSF3, COA3, WDR70, NIT2, DNAJC21, USP2, EVL, CDK5RAP2, SDF2, TMED10P1, LGALSL, ORMDL3, BTG2, EIF1, SCFD2, MLX, C1QTNF3-AMACR, RNF115, MED28, VPS25,
SLC37A1, MYO1G, LRRK1, C5orf22, POLB, GGPS1, ZNF329, POLN, DNAJC7, SNX31, TTLL9, NELFCD, HAGH, TRIM39, CENPH, PIGZ, MIR600HG, RAB11FIP4, GOSR1, CASC3, EIF4ENIF1, IRAK1BP1, NATD1, CNPY3, HOMEZ,
ZFR2, OSER1-DT, MIR600, GREP1, ANKRD13C-DT, ZNHIT3, FBXO25, TTC33, TRUB2, DYM, TCF25, AMACR, SLC12A5, NDUFA8, HSPA6, COL2A1, MRFAP1L1, EPOP, DHRS13, ACSL1, GAPVD1, KCNN3, UBXN2B, MAN2A2, RAD1,
GTPBP6, LRPAP1, DOLPP1, PSMD3, PIGS, CLDND1, IFT20, RNF185, POLDIP2, ZBTB6, HOXA3, A1BG, RPEL1, DCTN6, ACHE, SENP7, PGAP3, JUND, ADCK2, NAIP, TMEM128, HDHD5, PRSS54, TAF12, CLPTM1L,
RALGPS1, RUMY4, TADA2B, DNAJC15, H2BC8, TCEANC, ZNF672, MTMR12, STX18, CWC25, GRIK1, SLC35A5, BIK, MAPK14, SUZ12, LOC643770, MRRF, STAT5B, N4BP1, ARL8A, BLTP3A, BRD7, INSIG1, SLC1A4, RRAGD,
RMP64, LGALS9, SLX1A-SULT1A3, SPRY1, SAMM50, MIR4701, TRAPPC6A, ZNF252P-AS1, LMBRD2, FCSK, CUTALP, PRR14L, THBS2, ASH2L, ENDOG, COQ7, RPL24, MSI1, TMEM229B, NIPBL, AIFM1, FBXO7, RNF4, COMMD5, ZNF252P,
URGCP, RPL19, DEPDC5, GMPR, ARSG, PTPA, IL17RA, TOMM70, NSMCE2, NKD1, H2AC12, NELFA, SPAG5-AS1, REXO4, NR1D1, PLPBP, AKTIP, B3GNT2, PIK3R3, SYNE3, CABLES1, COPS2, CFAP44, RPL37, TCAP,
RPL23, SPMIP4, CPT2, ZBTB34, PSME3, STK3, SLC2A5, RND1, PCCB, HOXA-AS3, ZDHHC12, SMAD1, SET, HMGXB4, OSBPL2, TUBG1, G6PC3, ZDHHC23, SKP2, TDRD7, CENPBD1P, TRAPPC9, ZSCAN12P1, EAF2, GATA3,
GAL3ST3, SH3GLB2, ELOVL7, FLOT2, BTBD9, ZNF250, TTC23L, BRD1, PLLP, ERAL1, ALG12, SMAD2, ZDHHC21, CPD, SAMD12, LOC100289361, IRX5, RARA, MIR9-3HG, PLXDC1, LETM1, TCTA, DROSHA, ERMP1, SUSD6,
JTB, TDRKH, ARF5, SOX4, ADSS2, CCDC191, IRAG1, ATP6AP1, SLX1A, LOC401068, NDUFS6, TBC1D13, RAB14, TARBP1, EDEM2, FHDC1, UNC50, RDH14, CFAP263, GPR137B, DEF8, SFT2D2, RAB5C, ARFGAP3, PDGFB,
GRHL1, TRIM7, IRF2BP2, NMRK1, MIR4723, TMEM141, TAPT1-AS1, TTN-AS1, CAAP1, SLC20A2, CNP, MUC1, RDM1, ZNF32, RABGGTA, LONP2, PPP2R2A, RPL27, BLTP2, RETREG3, LTBP1, NFE2L3, RAB28, RTN4RL2, TMEM151B,
CCDC87, FOXO6, BACH2, HINT3, SULT1A3, CACNB3, NAGLU, COMMD7, EXOC3, GLUL, GPR160, MANBA, CYSTM1, COG7, SLC25A40, TAPT1, GMDS, TBC1D7, PSME1, IQCC, CDK9, EDF1, LTC4S, TMEM38A, RNFT2,
ARF2P, SLC25A25, CHRD, ATG3, CRHR1, MFSD6, ATP8A1, GGACT, XRCC5, SLBP, ATP5ME, C1QTNF3, COPRS, SRPK1, YWHAH, GJD3, LOC391322, BLOC1S1, DAZAP1, GRAMD4, C18orf32, RBM34, LOC728024, NT5C1B-RDH14, RUNDC1,
ATXN10, PHF2, PCGF3, TXN2, DENND4C, IL17D, SARAF, FBXW2, HPSE, RN7SL1, ADCY6, ACBD7, MIR943, SHROOM3, ADGRA2, TMEM97, PTGFRN, TMED4, PSMB3, KIAA0319, PLXNB1, LOC401010, RICTOR, FBXL20, LAMA3,
ATOH8, CBLB, CYFIP2, NBEAL2, SERHL, SETMAR, BRIX1, CCDC126, LOC100129931, MMP15, ILRUN, FAXC, RABGAP1, ABHD1, APH1A, PSMB7, C1GALT1C1, PALM, BLOC1S1-RDH5, IFIH1, RTCB, ELAC1, SNX10, FH, CHMP4A,
NSMCE3, PLCG2, NINJ1, SPOUT1, TOM1, GRID2IP, TBC1D14, CNST, PER3, GOLGA7, PKD1L2, TRMT10C, CCDC167, LINC02210, ETFDH, KCTD20, GMDS-DT, KRT10, ARAP2, RGS16, TMEM168, GPHRA, FAM120A2P, PPA2, SRRM3,
DUSP8, LOC100093631, TTC9, HS6ST1, RNPEPL1, TSPAN18, FAAH, FOXO4, EFNA3, TBX21, PREX1, TRIM4, TMEM106B, MLANA, CHIC2, BRCA1, KAT6A, RPS17, BCL2L13, OSER1, PSMC3IP, FZD3, KSR1, PARD3B, ANKRD19P,
NUP155, NBR1, PEX11A, MAPRE1, LOC100507501, DRG1, FIP1L1, TRMU, LFNG, CDK20, PSD, ZNF497, NFE2, MVB12B, KAZN, ALDH5A1, KLHL24, TMEM106C, HYKK, CBX7, TBC1D22A, ADCK1, EIF2S3, NIPSNAP2, LIMK2,
A1BG-AS1, COASY, RFC1, MCAT, TFG, SUPT6H, SULT2B1, AHCY, SLC43A2, PARD6B, VDAC3, TBX10, RPL35, NBPF3, GRPEL1, MARCKSL1, SUZ12P1, NAXE, DTWD2, SNORD4B, UBE2D4, VPS26C, MGAT4A, UTP6, RIMKLA,
TCF20, NUDT17, PLXNB2, TMEM150C, CCDC50, TENT5A, LOC93622, AASDH, AKR1A1, VPS35, RNA28S5, PRSS12, TNFAIP1, ARPC5L, EZH1, FBXL5, SLC16A6, KBTBD7, TP53TG1, RSPH1, CTSV, SCAI, LEPROTL1, RC3H2, SMIM22,
MIR632, P2RX4, TRIM69, NADK2, GNAS, SIPA1L2, PLAAT4, NUP210, KMT5B, RHBDL3, NBR2, ZFAS1, EPB41L4A, CNEP1R1, CLMN, CD47, CADPS2, GPLD1, FPGS, NFS1, CREG1, FANCI, MMD, ZBED4, NHERF1,
PEDS1, DNAJA2, SLC25A18, SDCCAG8, ZBED11, PIK3IP1, PACSIN2, MMAA, SLAIN2, GASK1B, GOLGA2, COX17, MTSS1, PLEKHG1, LRSAM1, STK11, EIF1B-AS1, RPL13AP5, LRATD2, CTBP1, NEU1, EXD2, FNTA, DDHD2, GK5,
COBLL1, CHKB-DT, CHMP2B, SLC45A4, CD82, TCP11L2, ZNF704, MYLK3, C14orf93, KLB, GINS1, CNOT11, HDGFL3, HOXC6, AARS2, LSM1, SBK1, PGCKA1, RPL23P8, DEDD, ZBTB43, LOC646214, TUBA8, KLHL41, DMXL1,
ANKRA2, LOC100507520, DUSP22, E2F2, IRF5, ADCY4, MIF4GD, LDLRAD1, PMPCA, SYNGR1, DLL4, TET2, PRKAB1, PHF12, PAFAH2, SULT1A1, EFNA1, IKZF2, AMN1, RNF44, SLC25A4, SNX12, BLMH, ZFP62, IGSF3,
ZNF525, ZHX2, ST3GAL5, PEX26, RRP7A, CDPF1, ZBTB7B, SLC3A1, PDE4C, SRD5A3, IMMP2L, CACNA1C, PIK3C2B, SNORA26, ACOT13, DENND1A, TP53, CERS6, LOC100505549, SEPTIN3, ZER1, PHLPP1, C17orf58, RBM38, LRP3,
SLC30A3, UQCRHL, SSH2, CMAS, CTBP1-AS, DANCR
